Organism: Danio rerio
Source: Alliance of Genome Resources disease annotations (part 1 of 2)
Evidence codes: IEA electronic annotation; TAS traceable author statement

Associated genes (610):
- aanat1: implicated via orthology, IEA based on Aanat (Rno)
- aanat2: implicated via orthology, IEA based on Aanat (Rno)
- abca1a: implicated via orthology, IEA based on ABCA1 (Hsa)
- abca1b (ATP binding cassette subfamily A member 1b): implicated via orthology, IEA based on ABCA1 (Hsa)
- abcb4: implicated via orthology, IEA based on ABCB1 (Hsa)
- abcc2: marker via orthology, IEA based on Abcc2 (Rno)
- abcc8: implicated via orthology, IEA based on ABCC8 (Hsa)
- abcc8b: implicated via orthology, IEA based on ABCC8 (Hsa)
- abcg2a: marker via orthology, IEA based on Abcg2 (Rno)
- abcg2d: marker via orthology, IEA based on Abcg2 (Rno)
- ace: implicated via orthology, IEA based on ACE (Hsa)
- acot21: implicated via orthology, IEA based on Acot2 (Rno)
- acot22: implicated via orthology, IEA based on Acot2 (Rno)
- acp1: implicated via orthology, IEA based on ACP1 (Hsa)
- ada: marker via orthology, IEA based on ADA (Hsa)
- adam17a: implicated via orthology, IEA based on ADAM17 (Hsa)
- adam17b: implicated via orthology, IEA based on ADAM17 (Hsa)
- adamts9: implicated via orthology, IEA based on gon-1 (Cel)
- adcy3a: implicated via orthology, IEA based on ADCY3 (Hsa)
- adcy3b: implicated via orthology, IEA based on ADCY3 (Hsa)
- adcy5: marker via orthology, IEA based on Adcy5 (Rno)
- adipoqa: implicated via orthology, IEA based on ADIPOQ (Hsa) | marker via orthology, IEA based on ADIPOQ (Hsa), Adipoq (Rno)
- adipoqb (adiponectin, C1Q and collagen domain containing, b): implicated via orthology, IEA based on ADIPOQ (Hsa) | marker via orthology, IEA based on ADIPOQ (Hsa), Adipoq (Rno)
- adipor2: implicated via orthology, IEA based on ADIPOR2 (Hsa)
- adma: marker via orthology, IEA based on ADM (Hsa)
- admb: marker via orthology, IEA based on ADM (Hsa)
- adra2a: marker via orthology, IEA based on Adra2a (Rno) | implicated via orthology, IEA based on ADRA2A (Hsa)
- adra2b (adrenoceptor alpha 2B): implicated via orthology, IEA based on ADRA2B (Hsa)
- adrb2a: implicated via orthology, IEA based on ADRB2 (Hsa)
- adrb2b: implicated via orthology, IEA based on ADRB2 (Hsa)
- adrb3a: implicated via orthology, IEA based on ADRB3 (Hsa)
- adrb3b: implicated via orthology, IEA based on ADRB3 (Hsa)
- aff1: implicated via orthology, IEA based on lilli (Dme)
- aff3: implicated via orthology, IEA based on lilli (Dme)
- aff4: implicated via orthology, IEA based on lilli (Dme)
- agrp: marker via orthology, IEA based on Agrp (Rno) | implicated via orthology, IEA based on AGRP (Hsa)
- agt (angiotensinogen): marker via orthology, IEA based on AGT (Hsa)
- agtr2: marker via orthology, IEA based on Agtr2 (Rno)
- ahi1: marker via orthology, IEA based on AHI1 (Hsa)
- ahsgb: marker via orthology, IEA based on AHSG (Hsa) | implicated via orthology, IEA based on AHSG (Hsa)
- ak1: marker via orthology, IEA based on Ak1 (Rno)
- akr1b1.1: implicated via orthology, IEA based on AKR1B1 (Hsa)
- akr1b1.2: implicated via orthology, IEA based on AKR1B1 (Hsa)
- akt1: implicated via orthology, IEA based on Akt (Dme), Akt1 (Rno) | marker via orthology, IEA based on Akt1 (Rno)
- akt2: marker via orthology, IEA based on AKT2 (Hsa) | implicated via orthology, IEA based on AKT2 (Hsa), Akt (Dme), Akt2 (Mmu)
- akt2l (v-akt murine thymoma viral oncogene homolog 2, like): implicated via orthology, IEA based on Akt (Dme)
- akt3a (AKT serine/threonine kinase 3a): implicated via orthology, IEA based on Akt (Dme)
- akt3b: implicated via orthology, IEA based on Akt (Dme)
- aldh2.1: implicated via orthology, IEA based on ALDH2 (Hsa)
- aldh2.2: implicated via orthology, IEA based on ALDH2 (Hsa)
- aldob: implicated via orthology, IEA based on ALDOB (Hsa), Aldob (Rno) | marker via orthology, IEA based on Aldob (Rno)
- alms1: implicated, TAS (umd2) PMID:31220269 | implicated via orthology, IEA based on ALMS1 (Hsa)
- alox12: marker via orthology, IEA based on ALOX12 (Hsa)
- angpt2a: marker via orthology, IEA based on ANGPT2 (Hsa)
- angpt2b: marker via orthology, IEA based on ANGPT2 (Hsa)
- aoc2: implicated via orthology, IEA based on Aoc3 (Rno) | marker via orthology, IEA based on AOC3 (Hsa)
- apcs: marker via orthology, IEA based on CRP (Hsa)
- apln: marker via orthology, IEA based on APLN (Hsa)
- apoa1a: marker via orthology, IEA based on APOA1 (Hsa)
- apoa1b: marker via orthology, IEA based on APOA1 (Hsa)
- apoa4a: implicated via orthology, IEA based on APOA5 (Hsa)
- apoa4b.1: implicated via orthology, IEA based on APOA5 (Hsa)
- apoa4b.2: implicated via orthology, IEA based on APOA5 (Hsa)
- apoba: marker via orthology, IEA based on APOB (Hsa)
- apobb.1 (apolipoprotein Bb, tandem duplicate 1): marker via orthology, IEA based on APOB (Hsa)
- apobb.2: marker via orthology, IEA based on APOB (Hsa)
- apoc1: marker via orthology, IEA based on APOC1 (Hsa)
- apoc2: marker via orthology, IEA based on APOC2 (Hsa)
- apoda.1: marker via orthology, IEA based on APOD (Hsa)
- apoda.2: marker via orthology, IEA based on APOD (Hsa)
- apodb (apolipoprotein Db): marker via orthology, IEA based on APOD (Hsa)
- apoea: marker via orthology, IEA based on APOE (Hsa)
- apoeb: marker via orthology, IEA based on APOE (Hsa)
- apom: implicated via orthology, IEA based on APOM (Hsa)
- aqp7 (aquaporin 7): marker via orthology, IEA based on AQP7 (Hsa)
- ar: implicated via orthology, IEA based on Ar (Mmu)
- arnt: marker via orthology, IEA based on ARNT (Hsa)
- arrb2b: marker via orthology, IEA based on Arrb2 (Rno)
- arxa: marker via orthology, IEA based on Arx (Rno)
- asip1: marker via orthology, IEA based on ASIP (Hsa) | implicated via orthology, IEA based on a (Mmu)
- asip2b: marker via orthology, IEA based on ASIP (Hsa)
- asl: marker via orthology, IEA based on ASL (Hsa)
- atp2a1: marker via orthology, IEA based on Atp2a1 (Rno)
- atp2a2a: marker via orthology, IEA based on Atp2a2 (Rno)
- atp5f1b: marker via orthology, IEA based on Atp5f1b (Rno)
- avp (arginine vasopressin): marker via orthology, IEA based on Avp (Rno)
- b2m: marker via orthology, IEA based on B2M (Hsa)
- bada: marker via orthology, IEA based on Bad (Rno)
- badb: marker via orthology, IEA based on Bad (Rno)
- baxa: marker via orthology, IEA based on Bax (Rno)
- bcl11aa (BCL11 transcription factor A a): implicated via orthology, IEA based on Cph (Dme)
- bcl2a: marker via orthology, IEA based on Bcl2 (Rno)
- bdnf: marker via orthology, IEA based on BDNF (Hsa)
- becn1: marker via orthology, IEA based on Becn1 (Rno)
- bglap: marker via orthology, IEA based on BGLAP (Hsa)
- bglapl: marker via orthology, IEA based on BGLAP (Hsa)
- bmal2: implicated via orthology, IEA based on BMAL2 (Hsa)
- bscl2: implicated via orthology, IEA based on Bscl2 (Rno)
- bscl2l: implicated via orthology, IEA based on Bscl2 (Rno)
- btc: implicated via orthology, IEA based on BTC (Hsa)
- cacna1da: implicated via orthology, IEA based on CACNA1D (Hsa) | marker via orthology, IEA based on CACNA1D (Hsa)
- cacna1db: implicated via orthology, IEA based on CACNA1D (Hsa) | marker via orthology, IEA based on CACNA1D (Hsa)
- cadm2a: implicated via orthology, IEA based on CADM2 (Hsa)
- cadm2b: implicated via orthology, IEA based on CADM2 (Hsa)
- calca: marker via orthology, IEA based on Calca (Rno)
- calm1a (calmodulin 1a): marker via orthology, IEA based on Calm1 (Rno)
- calm1b: marker via orthology, IEA based on Calm1 (Rno)
- calm2a: marker via orthology, IEA based on Calm1 (Rno)
- calm2b: marker via orthology, IEA based on Calm1 (Rno)
- calm3a: marker via orthology, IEA based on Calm1 (Rno)
- calm3b: marker via orthology, IEA based on Calm1 (Rno)
- capn10: implicated via orthology, IEA based on CAPN10 (Hsa), Capn10 (Rno)
- cart2 (cocaine- and amphetamine-regulated transcript 2): marker via orthology, IEA based on CARTPT (Hsa), Cartpt (Rno)
- casp3a: marker via orthology, IEA based on CASP3 (Hsa)
- casp3b: marker via orthology, IEA based on CASP3 (Hsa)
- casp7: marker via orthology, IEA based on Casp7 (Rno)
- casp9: implicated via orthology, IEA based on CASP9 (Hsa)
- caspa: marker via orthology, IEA based on Casp12 (Rno)
- caspb: marker via orthology, IEA based on Casp12 (Rno)
- caspbl: marker via orthology, IEA based on Casp12 (Rno)
- casq1a: implicated via orthology, IEA based on CASQ1 (Hsa)
- casq1b: implicated via orthology, IEA based on CASQ1 (Hsa)
- cat: marker via orthology, IEA based on CAT (Hsa)
- ccl35.1: marker via orthology, IEA based on CCL5 (Hsa)
- ccl35.2: marker via orthology, IEA based on CCL5 (Hsa), Ccl2 (Rno)
- ccl38.1: marker via orthology, IEA based on Ccl2 (Rno)
- ccl38.6: marker via orthology, IEA based on Ccl2 (Rno)
- ccn2a: marker via orthology, IEA based on Ccn2 (Rno)
- ccr11.1: marker via orthology, IEA based on CCR2 (Hsa), CCR5 (Hsa), Ccr5 (Rno)
- ccr2: marker via orthology, IEA based on CCR2 (Hsa), CCR5 (Hsa)
- cd36: implicated via orthology, IEA based on CD36 (Hsa) | marker via orthology, IEA based on CD36 (Hsa), Cd36 (Rno)
- cd40lg: marker via orthology, IEA based on CD40LG (Hsa)
- cdk4: implicated via orthology, IEA based on CDK4 (Hsa)
- cdk7: implicated via orthology, IEA based on KIN28 (Sce)
- cdkal1: implicated via orthology, IEA based on CDKAL1 (Hsa), Cdkal1 (Mmu)
- cel.1: implicated via orthology, IEA based on CEL (Hsa)
- cel.2: implicated via orthology, IEA based on CEL (Hsa)
- cers2a: implicated via orthology, IEA based on LAG1 (Sce)
- cers2b: implicated via orthology, IEA based on LAG1 (Sce)
- cers3b: implicated via orthology, IEA based on LAG1 (Sce)
- cers4a: implicated via orthology, IEA based on LAG1 (Sce)
- cers4b: implicated via orthology, IEA based on LAG1 (Sce)
- cers5: implicated via orthology, IEA based on LAG1 (Sce)
- cnr1: implicated via orthology, IEA based on CNR1 (Hsa)
- cp: marker via orthology, IEA based on CP (Hsa)
- cpb2 (carboxypeptidase B2 (plasma)): marker via orthology, IEA based on CPB2 (Hsa)
- cpe: implicated via orthology, IEA based on CPE (Hsa)
- cpt1aa: marker via orthology, IEA based on Cpt1a (Rno)
- cremb: marker via orthology, IEA based on Crem (Rno)
- crp3: marker via orthology, IEA based on CRP (Hsa)
- crp4: marker via orthology, IEA based on CRP (Hsa)
- crp5: marker via orthology, IEA based on CRP (Hsa)
- crp6: marker via orthology, IEA based on CRP (Hsa)
- crp7 (C-reactive protein 7): marker via orthology, IEA based on CRP (Hsa)
- cst3: marker via orthology, IEA based on CST3 (Hsa)
- ctsba: marker via orthology, IEA based on CTSB (Hsa)
- ctsbb: marker via orthology, IEA based on CTSB (Hsa)
- ctsl.1: marker via orthology, IEA based on CTSL (Hsa)
- ctsla: marker via orthology, IEA based on CTSL (Hsa)
- ctslb: marker via orthology, IEA based on CTSL (Hsa)
- ctslb.4: marker via orthology, IEA based on CTSL (Hsa)
- ctss1: marker via orthology, IEA based on CTSS (Hsa)
- ctss2.1: marker via orthology, IEA based on CTSS (Hsa)
- ctss2.2: marker via orthology, IEA based on CTSS (Hsa)
- ctssl: marker via orthology, IEA based on CTSS (Hsa)
- cxcl12a: marker via orthology, IEA based on CXCL12 (Hsa)
- cxcl12b: marker via orthology, IEA based on CXCL12 (Hsa)
- cyb5r4: implicated via orthology, IEA based on CYB5R4 (Hsa), Cyb5r4 (Mmu)
- cyp11a1.1: marker via orthology, IEA based on Cyp11a1 (Rno)
- cyp11a1.2: marker via orthology, IEA based on Cyp11a1 (Rno)
- cyp11c1: implicated via orthology, IEA based on CYP11B2 (Hsa)
- cyp1a: implicated via orthology, IEA based on CYP1A1 (Hsa)
- cyp2y3: implicated via orthology, IEA based on CYP2C9 (Hsa) | marker via orthology, IEA based on CYP2E1 (Hsa)
- dag1: marker via orthology, IEA based on Dag1 (Rno)
- dclk2b: marker via orthology, IEA based on Dcx (Rno)
- dcn: marker via orthology, IEA based on DCN (Hsa)
- dio2: implicated via orthology, IEA based on DIO2 (Hsa)
- dnm1l: marker via orthology, IEA based on Dnm1l (Rno)
- dnmt1: marker via orthology, IEA based on Dnmt1 (Rno)
- dpp4: implicated via orthology, IEA based on DPP4 (Hsa)
- drd2a: implicated via orthology, IEA based on DRD2 (Hsa)
- drd2b: implicated via orthology, IEA based on DRD2 (Hsa)
- edn1: marker via orthology, IEA based on EDN1 (Hsa), Edn1 (Rno)
- ednraa: marker via orthology, IEA based on Ednra (Rno)
- ednrab: marker via orthology, IEA based on Ednra (Rno)
- ednrba: implicated via orthology, IEA based on Ednrb (Rno)
- ednrbb: implicated via orthology, IEA based on Ednrb (Rno)
- eif3f: marker via orthology, IEA based on Eif3f (Rno)
- enpp1: implicated via orthology, IEA based on ENPP1 (Hsa)
- epas1a (endothelial PAS domain protein 1a): marker via orthology, IEA based on Epas1 (Rno)
- epas1b: marker via orthology, IEA based on Epas1 (Rno)
- epoa: marker via orthology, IEA based on EPO (Hsa)
- epob: marker via orthology, IEA based on EPO (Hsa)
- esr1: implicated via orthology, IEA based on ESR1 (Hsa)
- esrra: implicated via orthology, IEA based on ESRRA (Hsa)
- ets1: marker via orthology, IEA based on ETS1 (Hsa)
- f2: marker via orthology, IEA based on F2 (Hsa)
- f3a: marker via orthology, IEA based on F3 (Hsa)
- f3b: marker via orthology, IEA based on F3 (Hsa)
- f7: implicated via orthology, IEA based on F7 (Hsa); IEA based on F7 (Hsa), F7 (Rno) | marker via orthology, IEA based on F7 (Hsa)
- f7i: implicated via orthology, IEA based on F7 (Hsa), F7 (Rno); IEA based on F7 (Hsa) | marker via orthology, IEA based on F7 (Hsa)
- f8: marker via orthology, IEA based on F8 (Hsa)
- f9a: marker via orthology, IEA based on F9 (Hsa)
- f9b (coagulation factor IXb): marker via orthology, IEA based on F9 (Hsa)
- fabp2: implicated via orthology, IEA based on FABP2 (Hsa)
- fabp3 (fatty acid binding protein 3, muscle and heart): implicated via orthology, IEA based on FABP3 (Hsa)
- faslg: implicated via orthology, IEA based on FASLG (Hsa)
- fbn1: marker via orthology, IEA based on Fbn1 (Rno)
- fem1b (fem-1 homolog b): implicated via orthology, IEA based on Fem1b (Mmu)
- fga: marker via orthology, IEA based on FGA (Hsa)
- fgb: marker via orthology, IEA based on FGB (Hsa)
- fgf2: marker via orthology, IEA based on FGF2 (Hsa)
- fgg: marker via orthology, IEA based on FGG (Hsa)
- foxa2: implicated via orthology, IEA based on FOXA2 (Hsa) | marker via orthology, IEA based on Foxa2 (Rno)
- foxm1: implicated via orthology, IEA based on Foxm1 (Mmu)
- frzb: marker via orthology, IEA based on FRZB (Hsa)
- fto: implicated via orthology, IEA based on FTO (Hsa) | marker via orthology, IEA based on FTO (Hsa), Fto (Rno)
- fuca1.1: marker via orthology, IEA based on FUCA1 (Hsa)
- fuca1.2: marker via orthology, IEA based on FUCA1 (Hsa)
- fxn: implicated via orthology, IEA based on FXN (Hsa)
- g6pc1a.1: implicated via orthology, IEA based on G6pc1 (Rno) | marker via orthology, IEA based on G6PC1 (Hsa)
- g6pc1a.2 (glucose-6-phosphatase catalytic subunit 1a, tandem duplicate 2): marker via orthology, IEA based on G6PC1 (Hsa)
- g6pc1b: marker via orthology, IEA based on G6PC1 (Hsa) | implicated via orthology, IEA based on G6pc1 (Rno)
- g6pd: marker via orthology, IEA based on G6PD (Hsa)
- gadd45gip1: implicated via orthology, IEA based on Gadd45gip1 (Mmu)
- gal (galanin and GMAP prepropeptide): marker via orthology, IEA based on GAL (Hsa)
- gcgra (glucagon receptor a): implicated via orthology, IEA based on GCGR (Hsa)
- gcgrb: implicated via orthology, IEA based on GCGR (Hsa)
- gch1: implicated via orthology, IEA based on GCH1 (Hsa)
- gch2: implicated via orthology, IEA based on GCH1 (Hsa)
- gck: implicated via orthology, IEA based on GCK (Hsa)
- gckr: implicated via orthology, IEA based on GCKR (Hsa)
- gfpt1: marker via orthology, IEA based on GFPT1 (Hsa)
- gfpt2: implicated via orthology, IEA based on GFPT2 (Hsa)
- ggt1a: marker via orthology, IEA based on GGT1 (Hsa)
- ggt1b: marker via orthology, IEA based on GGT1 (Hsa)
- gh1 (growth hormone 1): marker via orthology, IEA based on Gh1 (Rno)
- ghra: implicated via orthology, IEA based on GHR (Hsa)
- ghrb: implicated via orthology, IEA based on GHR (Hsa)
- ghrl: implicated via orthology, IEA based on GHRL (Hsa)
- gip: implicated via orthology, IEA based on GIP (Hsa), Gip (Rno)
- gipr: marker via orthology, IEA based on GIPR (Hsa)
- gja1b: marker via orthology, IEA based on Gja1 (Rno)
- glis3: implicated via orthology, IEA based on lmd (Dme)
- glo1: implicated via orthology, IEA based on GLO1 (Hsa), Glo1 (Dme)
- gnb3a (G protein subunit beta 3a): implicated via orthology, IEA based on GNB3 (Hsa)
- gnb3b: implicated via orthology, IEA based on GNB3 (Hsa)
- gpd2: implicated via orthology, IEA based on GPD2 (Hsa)
- gpt: marker via orthology, IEA based on Gpt (Rno)
- gpt2: marker via orthology, IEA based on Gpt2 (Rno)
- gpx3: implicated via orthology, IEA based on GPX3 (Hsa)
- grb14: implicated via orthology, IEA based on GRB14 (Hsa)
- grin3a (glutamate ionotropic receptor NMDA type subunit 3A): marker via orthology, IEA based on Grin3a (Rno)
- gsk3ba: marker via orthology, IEA based on Gsk3b (Rno)
- gstm.1: implicated via orthology, IEA based on GSTM1 (Hsa)
- gstm.2: implicated via orthology, IEA based on GSTM1 (Hsa)
- gstp1.1: implicated via orthology, IEA based on GSTP1 (Hsa)
- gstp1.2: implicated via orthology, IEA based on GSTP1 (Hsa)
- gstt1a: implicated via orthology, IEA based on GSTT1 (Hsa)
- gstt1b: implicated via orthology, IEA based on GSTT1 (Hsa)
- hbba2: implicated via orthology, IEA based on HBB (Hsa), Hbb-b1 (Rno)
- hhex: implicated via orthology, IEA based on HHEX (Dme)
- hif1aa: marker via orthology, IEA based on HIF1A (Hsa), Hif1a (Rno) | implicated via orthology, IEA based on HIF1A (Hsa)
- hif1ab: marker via orthology, IEA based on HIF1A (Hsa), Hif1a (Rno) | implicated via orthology, IEA based on HIF1A (Hsa)
- hk2: implicated via orthology, IEA based on HK2 (Hsa)
- hmga1a: implicated via orthology, IEA based on Hmga1 (Mmu); IEA based on HMGA1 (Hsa)
- hmga1b (high mobility group AT-hook 1b): implicated via orthology, IEA based on HMGA1 (Hsa); IEA based on Hmga1 (Mmu)
- hmgcra: implicated via orthology, IEA based on HMGCR (Hsa), Hmgcr (Rno)
- hmgcrb: implicated via orthology, IEA based on HMGCR (Hsa), Hmgcr (Rno)
- hmox1a: implicated via orthology, IEA based on HMOX1 (Hsa) | marker via orthology, IEA based on Hmox1 (Rno)
- hmox1b: implicated via orthology, IEA based on HMOX1 (Hsa)
- hnf1a (HNF1 homeobox a): implicated via orthology, IEA based on HNF1A (Hsa), Hnf1a (Mmu); IEA based on HNF1A (Hsa) | marker via orthology, IEA based on Hnf1a (Rno)
- hnf1ba: implicated via orthology, IEA based on HNF1B (Hsa)
- hnf1bb: implicated via orthology, IEA based on HNF1B (Hsa)
- hnf4a: marker via orthology, IEA based on Hnf4a (Rno) | implicated via orthology, IEA based on HNF4A (Hsa)
- hp: marker via orthology, IEA based on Hp (Rno)
- hsd11b1la: marker via orthology, IEA based on Hsd11b1 (Rno) | implicated via orthology, IEA based on HSD11B1 (Hsa)
- hsd11b2 (hydroxysteroid 11-beta dehydrogenase 2): marker via orthology, IEA based on HSD11B2 (Hsa)
- hsd17b3 (hydroxysteroid 17-beta dehydrogenase 3): marker via orthology, IEA based on Hsd17b3 (Rno)
- hsd3b2: marker via orthology, IEA based on Hsd3b1 (Rno)
- hsp70.1: implicated via orthology, IEA based on HSPA1B (Hsa)
- hsp70.3: implicated via orthology, IEA based on HSPA1B (Hsa)
- hsp70l: implicated via orthology, IEA based on HSPA1B (Hsa)
- hspa1b: implicated via orthology, IEA based on HSPA1B (Hsa)
- hspa4a: marker via orthology, IEA based on HSPA4 (Hsa)
- hspa4b: marker via orthology, IEA based on HSPA4 (Hsa)
- htr2cl1: implicated via orthology, IEA based on Htr2c (Mmu)
- htr2cl2: implicated via orthology, IEA based on Htr2c (Mmu)
- icam3: marker via orthology, IEA based on ICAM1 (Hsa), Icam1 (Rno)
- ide: implicated via orthology, IEA based on IDE (Hsa), Ide (Rno)
- ifng1: implicated via orthology, IEA based on IFNG (Hsa)
- ifng1r: implicated via orthology, IEA based on IFNG (Hsa)
- igf1: marker via orthology, IEA based on Igf1 (Rno) | implicated via orthology, IEA based on IGF1 (Hsa)
- igf1ra: marker via orthology, IEA based on Igf1r (Rno) | implicated via orthology, IEA based on IGF1R (Hsa), InR (Dme)
- igf1rb: implicated via orthology, IEA based on IGF1R (Hsa), InR (Dme) | marker via orthology, IEA based on Igf1r (Rno)
- igf2a: marker via orthology, IEA based on Igf2 (Rno)
- igf2b: marker via orthology, IEA based on Igf2 (Rno)
- igf2bp2a: implicated via orthology, IEA based on IGF2BP2 (Hsa)
- igf2bp2b (insulin like growth factor 2 mRNA binding protein 2b): implicated via orthology, IEA based on IGF2BP2 (Hsa)
- igf2r: implicated via orthology, IEA based on IGF2R (Hsa)
- igfbp3: implicated via orthology, IEA based on IGFBP3 (Hsa)
- ikbkb: implicated via orthology, IEA based on IKBKB (Hsa)
- il10: implicated via orthology, IEA based on IL10 (Hsa) | marker via orthology, IEA based on IL10 (Hsa)
- il1b: marker via orthology, IEA based on IL1B (Hsa) | implicated via orthology, IEA based on IL1B (Hsa)
- il1fma: implicated via orthology, IEA based on IL1RN (Hsa)
- il6 (interleukin 6 (interferon, beta 2)): implicated via orthology, IEA based on IL6 (Hsa) | marker via orthology, IEA based on IL6 (Hsa), Il6 (Rno)
- inppl1a: implicated via orthology, IEA based on INPPL1 (Hsa)
- ins: implicated via orthology, IEA based on INS (Hsa), Ins2 (Mmu) | marker via orthology, IEA based on INS (Hsa)
- insb: implicated via orthology, IEA based on INS (Hsa), Ins2 (Mmu) | marker via orthology, IEA based on INS (Hsa)
- insra: implicated via orthology, IEA based on INSR (Hsa), InR (Dme), Insr (Rno) | marker via orthology, IEA based on Insr (Rno)
- insrb: implicated via orthology, IEA based on INSR (Hsa), InR (Dme), Insr (Rno) | marker via orthology, IEA based on Insr (Rno)
- irs1: implicated via orthology, IEA based on IRS1 (Hsa), Irs1 (Mmu); IEA based on IRS1 (Hsa)
- irs2a: implicated via orthology, IEA based on IRS2 (Hsa), Irs2 (Mmu), chico (Dme)
- irs2b (insulin receptor substrate 2b): implicated via orthology, IEA based on IRS2 (Hsa), Irs2 (Mmu)
- isl1a: marker via orthology, IEA based on Isl1 (Rno) | implicated via orthology, IEA based on ISL1 (Hsa), Isl1 (Mmu)
- isl1b: implicated via orthology, IEA based on ISL1 (Hsa), Isl1 (Mmu)
- itga2.2: implicated via orthology, IEA based on ITGA2 (Hsa)

Disease: type 2 diabetes mellitus
A diabetes mellitus that is characterized by high blood sugar, insulin resistance, and relative lack of insulin.
Identifier: DOID:9352
Synonyms: adult-onset diabetes mellitus; diabetes mellitus, noninsulin-dependent, late-onset; Diabetes Mellitus, Type II; Diabetes mellitus with hyperinsulinemia; insulin-resistant diabetes mellitus; Ketosis-Resistant Diabetes Mellitus
Parent terms: is a diabetes mellitus
Child terms with annotated genes: lipoatrophic diabetes mellitus (1); diabetic angiopathy (241)
